Organism: Drosophila melanogaster
Source: FlyBase gene groups

Members (106):
Cda4, Cda5, CG10140, CG10154, CG10725, CG11570, CG12009, CG13075, CG13308, CG13309, CG13312, CG13643, CG13675, CG13676, CG13806, CG13837, CG14125, CG14244, CG14245, CG14247, CG14300, CG14301, CG14304, CG14607, CG14645,
CG14957, CG17145, CG17147, CG17826, CG31077, CG32024, CG32036, CG32284, CG32302, CG33258, CG33263, CG3348, CG33985, CG33986, CG34220, CG34282, CG34324, CG34426, CG34427, CG42296, CG42397, CG42494, CG42525, CG42728, CG42729,
CG43218, CG43294, CG43673, CG43896, CG4835, CG5756, CG5883, CG5897, CG6403, CG6933, CG6996, CG7017, CG7248, CG7252, CG7290, CG7298, CG7714, CG7715, CG8192, ChLD3, Cht10, Cht12, Cht4, Cht5, Cht6,
Cht7, Cht8, ckd, Gasp, Hml, js, mtg, Muc11A, Muc18B, Muc26B, Muc68D, Muc68E, Muc96D, Mur18B, Mur2B, Mur89F, obst-A, obst-B, obst-E, obst-F, obst-G, obst-H, obst-I, obst-J, Peritrophin-15a,
Peritrophin-15b, Peritrophin-A, serp, teq, thw, verm

Gene group: Chitin binding domain-containing proteins (CBD)
Identifier: FBgg0001186
